# Mouse Motor Cortex-cross-species cluster-Layer 6B Glutamatergic Neuron

Organism: Mus musculus
Source: Enrichr library Azimuth 2023
Set type: marker genes of a cell type
Resource: https://azimuth.hubmapconsortium.org/

Genes (9):
Kcnab1, Tmem163, Cplx3, Inpp4b, Kcnip4, Cdh18, AC124490.1, Erc2, Mmp16
